PTF1A (pancreas associated transcription factor 1a)
Homo sapiens, TFLink, small- and large-scale evidence

Targets (1):
- CEL (carboxyl ester lipase)
